regulation of body fluid levels
Macaca mulatta, Gene Ontology annotations

Any process that modulates the levels of body fluids.

Identifier: GO:0050878
Parent terms: is a regulation of biological quality
Child terms with annotated genes: pressure natriuresis (1); body fluid secretion (20); hemostasis (90); regulation of urine volume (7); regulation of saliva secretion (4); multicellular organismal-level water homeostasis (21); regulation of mucus secretion (2); regulation of pancreatic juice secretion (4); regulation of hemostasis (51); regulation of lactation (2); regulation of renal water transport (1)
Aspect: biological process
Evidence codes: IEA electronic annotation

Genes annotated directly: involved in, IEA (5):
EPHB2, F2, PROC, F10, F7

Further genes annotated to more specific terms (175):
ADAMTS18, ADCY2, ADCY4, ADCY7, ADM, ADM2, ADM5, ADRA2A, ADRA2B, ADRA2C, ADTRP, AGR2, ALOX12, ALOX12B, ANGPT1, ANGPT2, ANGPT4, ANGPTL1, ANGPTL2, ANGPTL3, ANGPTL4, ANGPTL6, ANGPTL7, ANO1, ANO6,
APOE, APOH, AQP2, AQP4, AQP6, AVPR2, AXL, BEND7, BLOC1S3, BLOC1S4, BPIFA1, C1QTNF1, CD36, CD40LG, CD9, CEL, CFTR, CHRM1, CHRM3, CPB2, CSN2, CSN3, CTSG, CYP4F11, DGKA,
DGKB, DGKD, DGKE, DGKG, DGKH, DGKI, DGKK, DGKQ, DGKZ, EMILIN2, ENPP4, ERBB4, F11, F12, F13A1, F13B, F2R, F2RL1, F2RL2, F2RL3, F3, F5, F8, F9, FBLN1,
FERMT3, FGA, FGB, FGF10, FGG, FGL1, FN1, FOXA2, FOXB1, GATA1, GP1BA, GP1BB, GP5, GP9, GPAT4, HAS2, HGFAC, HPSE, HRG, HTR4, HYAL2, INPP5K, ITGB3, ITPR3, KLKB1,
KNG1, LACRT, LOC694289, MMRN1, MPIG6B, NEUROG1, NFE2L2, NR1H3, OAS2, OPRK1, OXTR, P2RY1, P2RY12, P2RY2, PDGFA, PDGFB, PDGFRA, PEAR1, PF4, PLAU, PLG, PPIA, PRICKLE1, PRKAR1A, PRKAR1B,
PRKAR2A, PRKAR2B, PRKCD, PRKG1, PRL, PROZ, RAP2B, RASA3, SCNN1A, SCNN1B, SCNN1G, SCT, SERPINA10, SERPINC1, SERPIND1, SERPINE1, SERPINE2, SERPINF2, SH2B3, SLC4A9, SLC6A4, SRC, ST3GAL4, STK39, STXBP1,
STXBP3, TFPI, THBD, THBS1, TIFAB, TMX1, TPH1, TRAF3IP2, TREML1, TRPV4, TRPV5, TUBB1, TYRO3, UBASH3B, VAMP8, VAV1, VAV2, VAV3, VKORC1, VTN, VWF, WFS1, WNK3, ZBTB7B, ZC3H13
